Brachyphalangy, Polydactyly, and Tibial Aplasia/Hypoplasia
Rattus norvegicus, Rat Genome Database disease ontology annotations

Identifier: DOID:9006444
Synonyms: Brachyphalangy, polydactyly and absent tibiae
Parent terms: is a polydactyly; is a Congenital Foot Deformities; is a Craniofacial Abnormalities
Evidence codes: ISO sequence orthology

Genes annotated directly (1):
- Hmgb1 (high mobility group box 1): ISO from ClinVar PMID:25741868
